# inferior neuropils

Organism: Drosophila melanogaster
Source: Alliance of Genome Resources curated wild-type expression

Block of synaptic neuropil domains in the adult brain located below the superior neuropils, around the level of the mushroom body medial lobe and pedunculus. It includes the antler, clamp, crepine and inferior bridge.

Genes expressed here (1):
- ey (eyeless): (adult stage, in situ reporter) PMID:19140035

Further genes annotated to more specific terms (10):
Mmp2, Ir94e, Dh31, zfh1, Dh44, dsx, DAT, dnc, Dop1R1, Vmat

Identifier: FBbt:00040037
Synonyms: inferior protocerebrum; INP
Parent terms: is a synaptic neuropil block; part of adult cerebrum; part of adult protocerebrum
Child terms with annotated genes: clamp (9); adult crepine (2); antler (4)
